Gene set: Norovirus Hu/GII/BG1C0241-33/2011/BGD capsid protein VP1 (gene: VP1)
Species: Homo sapiens
Database: Enrichr library Virus-Host PPI P-HIPSTer 2020
Set type: human proteins that interact, or are predicted to interact, with a virus or viral protein
Resource: http://phipster.org/

Genes (55):
- AP2A1 (adaptor related protein complex 2 subunit alpha 1)
- APP (amyloid beta precursor protein)
- ARHGEF4 (Rho guanine nucleotide exchange factor 4)
- ATM (ATM serine/threonine kinase)
- B2M (beta-2-microglobulin)
- BAG3 (BAG cochaperone 3)
- BRCA1 (BRCA1 DNA repair associated)
- CD8A (CD8 subunit alpha)
- CDK2 (cyclin dependent kinase 2)
- CTNNB1 (catenin beta 1)
- EGFR (epidermal growth factor receptor)
- ENO1 (enolase 1)
- EP300 (EP300 lysine acetyltransferase)
- ERBB2 (erb-b2 receptor tyrosine kinase 2)
- ERBB3 (erb-b2 receptor tyrosine kinase 3)
- EZR (ezrin)
- FLNA (filamin A)
- FN1 (fibronectin 1)
- GRB2 (growth factor receptor bound protein 2)
- GRK2 (G protein-coupled receptor kinase 2)
- HLA-A (major histocompatibility complex, class I, A)
- IGSF8 (immunoglobulin superfamily member 8)
- ITGA4 (integrin subunit alpha 4)
- KIR3DS1 (killer cell immunoglobulin like receptor, three Ig domains and short cytoplasmic tail 1)
- LGALS1 (galectin 1)
- LILRB1 (leukocyte immunoglobulin like receptor B1)
- LILRB2 (leukocyte immunoglobulin like receptor B2)
- MSN (moesin)
- NFKB1 (nuclear factor kappa B subunit 1)
- NPM1 (nucleophosmin 1)
- PFAS (phosphoribosylformylglycinamidine synthase)
- PIK3R1 (phosphoinositide-3-kinase regulatory subunit 1)
- PSMB6 (proteasome 20S subunit beta 6)
- RELA (RELA proto-oncogene, NF-kB subunit)
- SFN (stratifin)
- SQSTM1 (sequestosome 1)
- SRC (SRC proto-oncogene, non-receptor tyrosine kinase)
- STAT1 (signal transducer and activator of transcription 1)
- STAT3 (signal transducer and activator of transcription 3)
- SUMO1 (small ubiquitin like modifier 1)
- SUMO2 (small ubiquitin like modifier 2)
- TARS1 (threonyl-tRNA synthetase 1)
- TERF1 (telomeric repeat binding factor 1)
- TERF2 (telomeric repeat binding factor 2)
- THBS1 (thrombospondin 1)
- TRIM21 (tripartite motif containing 21)
- UBC (ubiquitin C)
- UBD (ubiquitin like modifier D)
- VCAM1 (vascular cell adhesion molecule 1)
- YWHAB (tyrosine 3-monooxygenase/tryptophan 5-monooxygenase activation protein beta)
- YWHAE (tyrosine 3-monooxygenase/tryptophan 5-monooxygenase activation protein epsilon)
- YWHAG (tyrosine 3-monooxygenase/tryptophan 5-monooxygenase activation protein gamma)
- YWHAH (tyrosine 3-monooxygenase/tryptophan 5-monooxygenase activation protein eta)
- YWHAQ (tyrosine 3-monooxygenase/tryptophan 5-monooxygenase activation protein theta)
- YWHAZ (tyrosine 3-monooxygenase/tryptophan 5-monooxygenase activation protein zeta)
